Neuropeptide
Homo sapiens, Human Protein Atlas

Genes (24):
NPY, PMCH, NPFF, NPS, TAC1, PCSK1N, CARTPT, NPW, SCG5, PENK, TENM1, NMS, GALP, QRFP, PDYN, NPB, HCRT, TAC3, PROK2, GAL, PNOC, PTH2, NPVF, NMU
